microRNA set: formimidoyltetrahydrofolate cyclodeaminase activity (GO:0030412)
Species: Homo sapiens
Database: miEAA, GO Annotations indirect mature

microRNAs (11):
- hsa-miR-193b-5p
- hsa-miR-1976
- hsa-miR-3170
- hsa-miR-335-5p
- hsa-miR-4722-3p
- hsa-miR-483-3p
- hsa-miR-668-3p
- hsa-miR-6727-3p
- hsa-miR-6747-3p
- hsa-miR-6855-5p
- hsa-miR-7155-5p
